structural constituent of ribosome
Mus musculus, Gene Ontology annotations

The action of a molecule that contributes to the structural integrity of the ribosome.

Identifier: GO:0003735
Parent terms: is a structural molecule activity
Aspect: molecular function
Evidence codes: IBA biological aspect of ancestor; IC inferred by curator; IDA direct assay; IEA electronic annotation; IGI genetic interaction; IMP mutant phenotype; ISA sequence alignment; ISO sequence orthology; ISS sequence or structural similarity; TAS traceable author statement

Genes annotated directly (108):
- Dap3 (death associated protein 3): enables, ISS; IBA; IEA; ISO
- Fau (FAU ubiquitin like and ribosomal protein S30 fusion): enables, IDA PMID:36517592; IEA; IBA; ISO
- Mrpl10 (mitochondrial ribosomal protein L10): enables, ISS; IBA
- Mrpl15 (mitochondrial ribosomal protein L15): enables, IEA; IBA; ISA PMID:10593885
- Mrpl17 (mitochondrial ribosomal protein L17): enables, IEA; IBA; ISA PMID:10593885
- Mrpl2 (mitochondrial ribosomal protein L2): enables, IEA; IBA; ISA PMID:10593885
- Mrpl39 (mitochondrial ribosomal protein L39): enables, ISA PMID:10593885
- Mrpl41 (mitochondrial ribosomal protein L41): enables, IEA; ISS; IBA; ISO
- Mrpl45 (mitochondrial ribosomal protein L45): enables, ISS (part of mitochondrial translation; part of mitochondrial large ribosomal subunit); ISO
- Mrpl51 (mitochondrial ribosomal protein L51): enables, IDA PMID:11402041; IEA; ISS; IBA
- Mrpl52 (mitochondrial ribosomal protein L52): enables, IEA; ISS
- Mrpl55 (mitochondrial ribosomal protein L55): enables, IEA; ISS; IBA
- Mrpl57 (mitochondrial ribosomal protein L57): enables, IDA PMID:11402041; IBA
- Mrps10 (mitochondrial ribosomal protein S10): enables, IEA; ISS PMID:10938081
- Mrps11 (mitochondrial ribosomal protein S11): enables, IEA; IBA; ISS PMID:11402041
- Mrps12 (mitochondrial ribosomal protein S12): enables, IEA; IBA; ISS PMID:11402041
- Mrps14 (mitochondrial ribosomal protein S14): enables, IEA; IBA; ISS PMID:10938081
- Mrps15 (mitochondrial ribosomal protein S15): enables, IEA; ISS PMID:11402041
- Mrps16 (mitochondrial ribosomal protein S16): enables, IEA; IBA; ISS PMID:11402041
- Mrps17 (mitochondrial ribosomal protein S17): enables, IEA; ISS PMID:11402041
- Mrps18a (mitochondrial ribosomal protein S18A): enables, IEA; IBA; ISS PMID:11402041
- Mrps18b (mitochondrial ribosomal protein S18B): enables, IEA; ISS PMID:11402041
- Mrps2 (mitochondrial ribosomal protein S2): enables, IEA; IBA; ISS PMID:11402041
- Mrps21 (mitochondrial ribosomal protein S21): enables, IEA; ISS PMID:11402041
- Mrps22 (mitochondrial ribosomal protein S22): enables, IBA; IEA; ISO PMID:10938081
- Mrps23 (mitochondrial ribosomal protein S23): enables, IEA; ISS PMID:10938081
- Mrps24 (mitochondrial ribosomal protein S24): enables, ISS; ISS PMID:10938081
- Mrps25 (mitochondrial ribosomal protein S25): enables, IEA; IBA; ISO PMID:10938081
- Mrps28 (mitochondrial ribosomal protein S28): enables, IBA; IEA
- Mrps6 (mitochondrial ribosomal protein S6): enables, IEA; IBA; ISS PMID:11402041
- Mrps7 (mitchondrial ribosomal protein S7): enables, ISS; IBA; ISA PMID:10581179
- mt-Rnr1 (12S rRNA, mitochondrial): enables, TAS PMID:7332926; IEA
- mt-Rnr2 (16S rRNA, mitochondrial): enables, TAS PMID:7332926; IEA
- Rpl10 (ribosomal protein L10): enables, IDA PMID:36517592; IEA; ISO; ISS; 1 more
- Rpl10l (ribosomal protein L10-like): enables, IMP PMID:28502657; IDA PMID:36517592; IEA; IBA; 1 more
- Rpl11 (ribosomal protein L11): enables, IDA PMID:36517592; IEA; IBA; ISO
- Rpl13 (ribosomal protein L13): enables, IDA PMID:36517592; IEA; IBA; ISO
- Rpl13a (ribosomal protein L13A): enables, IDA PMID:36517592; IEA; IBA; ISO
- Rpl14 (ribosomal protein L14): enables, IDA PMID:36517592; IEA; IBA; ISO
- Rpl15 (ribosomal protein L15): enables, IDA PMID:36517592; IEA; IBA; ISO
- Rpl17 (ribosomal protein L17): enables, IDA PMID:36517592; IEA; ISO
- Rpl18 (ribosomal protein L18): enables, IDA PMID:36517592; IEA; IBA; ISO
- Rpl18a (ribosomal protein L18A): enables, IDA PMID:36517592; IEA; IBA; ISO
- Rpl19 (ribosomal protein L19): enables, IDA PMID:36517592; IDA PMID:6993285; IEA; IBA; 1 more
- Rpl21 (ribosomal protein L21): enables, IDA PMID:36517592; IEA; IBA; ISO
- Rpl22 (ribosomal protein L22): enables, IDA PMID:36517592; IEA; IBA; ISO
- Rpl23 (ribosomal protein L23): enables, IDA PMID:36517592; IEA; IBA; ISO; 1 more
- Rpl23a (ribosomal protein L23A): enables, IDA PMID:36517592; IEA; IBA; ISO
- Rpl24 (ribosomal protein L24): enables, IDA PMID:36517592; IEA; ISO; ISS; 1 more
- Rpl26 (ribosomal protein L26): enables, IDA PMID:36517592; IEA; IBA; ISO
- Rpl27 (ribosomal protein L27): enables, IDA PMID:36517592; IEA; IBA; ISO
- Rpl27a (ribosomal protein L27A): enables, IGI with SGD:S000006437 PMID:2643099; IDA PMID:36517592; IEA; IBA; 1 more
- Rpl28 (ribosomal protein L28): enables, IDA PMID:36517592; IEA; ISO
- Rpl29 (ribosomal protein L29): enables, IDA PMID:36517592; IEA; IBA; ISO
- Rpl3 (ribosomal protein L3): enables, IDA PMID:36517592; IEA; IBA; ISO
- Rpl30 (ribosomal protein L30): enables, IDA PMID:36517592; IEA; IBA; ISO
- Rpl31 (ribosomal protein L31): enables, IDA PMID:36517592; IEA; IBA; ISO
- Rpl32 (ribosomal protein L32): enables, IDA PMID:36517592; IC PMID:6993285; IEA; ISO
- Rpl34 (ribosomal protein L34): enables, IDA PMID:36517592; IEA; IBA; ISO
- Rpl35 (ribosomal protein L35): enables, IDA PMID:36517592; IEA; IBA; ISO
- Rpl35a (ribosomal protein L35A): enables, IDA PMID:36517592; IEA; IBA; ISO
- Rpl36 (ribosomal protein L36): enables, IDA PMID:36517592; IEA; ISO
- Rpl36a (ribosomal protein L36A): enables, IDA PMID:36517592; IEA; IBA; ISO
- Rpl37 (ribosomal protein L37): enables, IDA PMID:36517592; IEA; IBA; ISO
- Rpl37a (ribosomal protein L37a): enables, IDA PMID:36517592; IEA; ISO
- Rpl38 (ribosomal protein L38): enables, IDA PMID:36517592; IEA; IBA; ISO
- Rpl39 (ribosomal protein L39): enables, IDA PMID:36517592; IEA; IBA; ISO
- Rpl39l (ribosomal protein L39-like): enables, IDA PMID:36517592; IEA; IBA
- Rpl3l (ribosomal protein L3-like): enables, IDA PMID:36517592; IEA; IBA
- Rpl4 (ribosomal protein L4): enables, IDA PMID:36517592; IEA; IBA; ISO
- Rpl41 (ribosomal protein L41): enables, IDA PMID:36517592; IEA
- Rpl5 (ribosomal protein L5): enables, IDA PMID:36517592; IEA; IBA; ISO
- Rpl6 (ribosomal protein L6): enables, IDA PMID:36517592; IEA; IBA; ISO
- Rpl7 (ribosomal protein L7): enables, IC PMID:2648130; IDA PMID:36517592; IBA; ISO
- Rpl7a (ribosomal protein L7A): enables, IDA PMID:36517592; IEA; ISO
- Rpl8 (ribosomal protein L8): enables, IDA PMID:36517592; IEA; IBA; ISO
- Rpl9 (ribosomal protein L9): enables, IDA PMID:36517592; IC PMID:7600302; IEA; IBA; 1 more
- Rplp0 (ribosomal protein lateral stalk subunit P0): enables, IBA; ISO
- Rps10 (ribosomal protein S10): enables, IDA PMID:36517592; IBA; ISO; IEA
- Rps11 (ribosomal protein S11): enables, IDA PMID:36517592; IEA; IBA; ISO
- Rps13 (ribosomal protein S13): enables, IDA PMID:36517592; IEA; IBA; ISO
- Rps14 (ribosomal protein S14): enables, IDA PMID:36517592; IEA; IBA; ISO
- Rps15 (ribosomal protein S15): enables, IDA PMID:36517592; IEA; IBA; ISO
- Rps15a (ribosomal protein S15A): enables, IDA PMID:36517592; IEA; IBA; ISO
- Rps16 (ribosomal protein S16): enables, IDA PMID:36517592; IEA; IBA; ISO
- Rps17 (ribosomal protein S17): enables, IDA PMID:36517592; IEA; IBA; ISO; 1 more
- Rps18 (ribosomal protein S18): enables, IDA PMID:36517592; IEA; IBA; ISO
- Rps19 (ribosomal protein S19): enables, IDA PMID:36517592; IEA; IBA; ISO
- Rps2 (ribosomal protein S2): enables, IDA PMID:36517592; IEA; IBA; ISO
- Rps20 (ribosomal protein S20): enables, IDA PMID:36517592; IEA; IBA; ISO
- Rps21 (ribosomal protein S21): enables, IDA PMID:36517592; IEA; IBA; ISO
- Rps23 (ribosomal protein S23): enables, IDA PMID:36517592; IEA; ISS; IBA; 1 more
- Rps24 (ribosomal protein S24): enables, IDA PMID:36517592; IEA; IBA; ISO; 1 more
- Rps25 (ribosomal protein S25): enables, IDA PMID:36517592; IBA; ISO; IEA
- Rps26 (ribosomal protein S26): enables, IDA PMID:36517592; IEA; IBA; ISO
- Rps27 (ribosomal protein S27): enables, IDA PMID:36517592; IEA; IBA; ISO
- Rps28 (ribosomal protein S28): enables, IDA PMID:36517592; IEA; IBA; ISO
- Rps29 (ribosomal protein S29): enables, IDA PMID:36517592; IEA; IBA; ISO; 1 more
- Rps3 (ribosomal protein S3): enables, IDA PMID:36517592; IEA; IBA; ISO
- Rps3a1 (ribosomal protein S3A1): enables, IDA PMID:36517592; IEA; IBA; ISO
- Rps4x (ribosomal protein S4, X-linked): enables, IDA PMID:36517592; IEA; IBA; ISO
- Rps5 (ribosomal protein S5): enables, IDA PMID:36517592; IEA; IBA; ISO
- Rps6 (ribosomal protein S6): enables, IDA PMID:36517592; IEA; ISO
- Rps7 (ribosomal protein S7): enables, IDA PMID:36517592; IEA; IBA; ISO
- Rps8 (ribosomal protein S8): enables, IDA PMID:36517592; IEA; IBA; ISO
- Rps9 (ribosomal protein S9): enables, IDA PMID:36517592; IEA; IBA; ISO
- Rpsa (ribosomal protein SA): enables, IDA PMID:36517592; IEA; IBA; ISO
- Uba52 (ubiquitin A-52 residue ribosomal protein fusion product 1): enables, IDA PMID:36517592; IEA; IBA; ISO

Genes annotated directly: enables, IEA; IBA (19):
- Mrpl19 (mitochondrial ribosomal protein L19)
- Mrpl46 (mitochondrial ribosomal protein L46)
- Mrpl12 (mitochondrial ribosomal protein L12)
- Mrpl49 (mitochondrial ribosomal protein L49)
- Mrpl4 (mitochondrial ribosomal protein L4)
- Mrpl22 (mitochondrial ribosomal protein L22)
- Rpl22l1 (ribosomal protein L22 like 1)
- Mrps35 (mitochondrial ribosomal protein S35)
- Mrps18c (mitochondrial ribosomal protein S18C)
- Mrps5 (mitochondrial ribosomal protein S5)
- Mrpl30 (mitochondrial ribosomal protein L30)
- Mrpl24 (mitochondrial ribosomal protein L24)
- Gm6525 (predicted pseudogene 6525)
- Mrpl28 (mitochondrial ribosomal protein L28)
- Mrpl47 (mitochondrial ribosomal protein L47)
- Mrps9 (mitochondrial ribosomal protein S9)
- Mrpl21 (mitochondrial ribosomal protein L21)
- Rps27l (ribosomal protein S27-like)
- Mrpl9 (mitochondrial ribosomal protein L9)

Genes annotated directly: enables, IEA; ISO; IBA (10):
Mrpl1, Mrpl11, Mrpl13, Mrpl16, Mrpl20, Mrpl23, Mrpl27, Mrpl3, Mrpl32, Mrpl43

Genes annotated directly: enables, IBA (8):
Isg15, Mrpl40, Mrpl48, Mrpl54, Rpl7l1, Srbd1, Ubb, Ubc

Genes annotated directly: enables, IEA (122):
Mrpl14, Mrpl18, Mrpl33, Mrpl35, Mrpl36, Mrpl37, Mrps30, Mrps31, n-R5-8s1, n-R5s1, n-R5s10, n-R5s102, n-R5s109, n-R5s115, n-R5s12, n-R5s127, n-R5s13, n-R5s136, n-R5s15, n-R5s150, n-R5s151, n-R5s152, n-R5s153, n-R5s155, n-R5s156,
n-R5s159, n-R5s16, n-R5s160, n-R5s161, n-R5s162, n-R5s165, n-R5s166, n-R5s167, n-R5s168, n-R5s169, n-R5s170, n-R5s172, n-R5s173, n-R5s174, n-R5s176, n-R5s178, n-R5s179, n-R5s18, n-R5s180, n-R5s182, n-R5s183, n-R5s185, n-R5s19, n-R5s193, n-R5s194,
n-R5s195, n-R5s196, n-R5s197, n-R5s198, n-R5s2, n-R5s200, n-R5s202, n-R5s204, n-R5s205, n-R5s207, n-R5s209, n-R5s210, n-R5s211, n-R5s213, n-R5s214, n-R5s215, n-R5s217, n-R5s218, n-R5s219, n-R5s220, n-R5s25, n-R5s26, n-R5s27, n-R5s28, n-R5s29,
n-R5s3, n-R5s30, n-R5s31, n-R5s33, n-R5s36, n-R5s37, n-R5s40, n-R5s41, n-R5s42, n-R5s46, n-R5s47, n-R5s48, n-R5s5, n-R5s50, n-R5s51, n-R5s52, n-R5s54, n-R5s56, n-R5s58, n-R5s60, n-R5s62, n-R5s64, n-R5s65, n-R5s67, n-R5s69,
n-R5s7, n-R5s71, n-R5s74, n-R5s76, n-R5s77, n-R5s79, n-R5s8, n-R5s82, n-R5s85, n-R5s86, n-R5s88, n-R5s89, n-R5s9, n-R5s92, n-R5s93, n-R5s94, n-R5s95, n-R5s96, n-R5s97, Rpl32-ps1, Rplp2, Rsl24d1

Genes annotated directly: enables, IEA; ISO (4):
Gadd45gip1, Gm6133, Mrpl34, Rpl10a

Genes annotated directly: enables, IEA; IBA; ISO (7):
- Mrps34 (mitochondrial ribosomal protein S34)
- Rpl12 (ribosomal protein L12)
- Rpl27rt (ribosomal protein L29, retrotransposed)
- Rplp1 (ribosomal protein lateral stalk subunit P1)
- Rplp1rt (ribosomal protein lateral stalk subunit P1, retrotransposed)
- Rps12 (ribosomal protein S12)
- Rps27a (ribosomal protein S27A)
